# increased NK T cell number

Organism: Mus musculus
Source: Mouse Genome Informatics, Mammalian Phenotype annotations of single-gene genotypes

greater number of the distinct lineage of T cells expressing natural killer cell markers and having T cell receptors characterized by the usage of a restricted repertoire of variable region gene segments

Genes whose perturbation gives this phenotype (26):
- Bach2 (BTB and CNC homology, basic leucine zipper transcription factor 2): Bach2<tm1b(EUCOMM)Wtsi>/Bach2<tm1b(EUCOMM)Wtsi>
- Bahd1 (bromo adjacent homology domain containing 1): Bahd1<tm2b(KOMP)Wtsi>/Bahd1<+>
- Card11 (caspase recruitment domain family, member 11): Card11<m8Btlr>/Card11<m8Btlr>
- Ccr4 (C-C motif chemokine receptor 4): Ccr4<tm1Pwr>/Ccr4<tm1Pwr> PMID:15593118
- Ccr5 (C-C motif chemokine receptor 5): Ccr5<tm1Kuz>/Ccr5<tm1Kuz> PMID:10843684
- Chd7 (chromodomain helicase DNA binding protein 7): Chd7<Whi>/Chd7<+> PMID:36232804; Chd7<tm2a(EUCOMM)Wtsi>/Chd7<+> PMID:36232804
- Fam3a (FAM3 metabolism regulating signaling molecule A): Fam3a<em1Cya>/Fam3a<em1Cya> PMID:28562339
- Gmds (GDP-mannose 4, 6-dehydratase): Gmds<tm1a(KOMP)Wtsi>/Gmds<tm1a(KOMP)Wtsi>
- Ifng (interferon gamma): Ifng<tm1Ts>/Ifng<tm1Ts> PMID:17475277
- Itgb2 (integrin beta 2): Itgb2<m3Btlr>/Itgb2<m3Btlr>
- Ltbr (lymphotoxin B receptor): Ltbr<m3Btlr>/Ltbr<m3Btlr>
- Nfil3 (nuclear factor, interleukin 3, regulated): Nfil3<tm1.1Brad>/Nfil3<tm1.1Brad> PMID:19749763
- Psmb11 (proteasome (prosome, macropain) subunit, beta type, 11): Psmb11<em1(IMPC)Ccpcz>/Psmb11<em1(IMPC)Ccpcz>
- Rhoh (ras homolog family member H): Rhoh<tm1Brak>/Rhoh<tm1Brak> PMID:17119112
- Sesn1 (sestrin 1): Sesn1<tm1a(EUCOMM)Wtsi>/Sesn1<tm1a(EUCOMM)Wtsi> PMID:28114291
- Sms (spermine synthase): Sms<tm1a(EUCOMM)Wtsi>/Y PMID:24652767
- Socs1 (suppressor of cytokine signaling 1): Socs1<tm1Kish>/Socs1<tm1Kish> PMID:11371356
- Spns2 (SPNS lysolipid transporter 2, sphingosine-1-phosphate): Spns2<tm1a(KOMP)Wtsi>/Spns2<tm1a(KOMP)Wtsi> PMID:24652767
- Spred1 (sprouty protein with EVH-1 domain 1, related sequence): Spred1<em1(IMPC)Ccpcz>/Spred1<em1(IMPC)Ccpcz>
- Stat1 (signal transducer and activator of transcription 1): Stat1<tm1Rds>/Stat1<tm1Rds> PMID:17475277; Stat1<m4Btlr>/Stat1<m4Btlr>
- Stk26 (serine/threonine kinase 26): Stk26<tm1b(EUCOMM)Hmgu>/Y
- Tbk1 (TANK-binding kinase 1): Tbk1<tm1.1Lex>/Tbk1<tm1.1Lex> PMID:20651301
- Tcra (T cell receptor alpha chain): Tcra<Ln1Ogu>/Tcra<+> PMID:17785826
- Themis (thymocyte selection associated): Themis<m5Btlr>/Themis<m5Btlr>
- Tle4 (transducin-like enhancer of split 4): Tle4<tm1.2Dasw>/Tle4<tm1.2Dasw> PMID:25153823
- Tppp3 (tubulin polymerization-promoting protein family member 3): Tppp3<em1(IMPC)Ccpcz>/Tppp3<+>

Further genes annotated to more specific terms (19):
- Adrb3 (adrenergic receptor, beta 3)
- Arhgef1 (Rho guanine nucleotide exchange factor 1)
- Arpc1b (actin related protein 2/3 complex, subunit 1B)
- Asb1 (ankyrin repeat and SOCS box-containing 1)
- Btbd1 (BTB domain containing 1)
- Cog6 (component of oligomeric golgi complex 6)
- Cxcr2 (C-X-C motif chemokine receptor 2)
- Dph6 (diphthamine biosynthesis 6)
- Gimap6 (GTPase, IMAP family member 6)
- Hhat (hedgehog acyltransferase)
- Nub1 (negative regulator of ubiquitin-like proteins 1)
- Pax5 (paired box 5)
- Pdgfc (platelet-derived growth factor, C polypeptide)
- Pepd (peptidase D)
- Pip4p1 (phosphatidylinositol-4,5-bisphosphate 4-phosphatase 1)
- Prkab1 (protein kinase, AMP-activated, beta 1 non-catalytic subunit)
- Rhobtb1 (Rho-related BTB domain containing 1)
- Sik3 (SIK family kinase 3)
- Ubd (ubiquitin D)

Identifier: MP:0008039
Synonyms: increased natural killer T cell number; increased natural killer T lymphocyte number; increased natural killer T-cell number; increased natural killer T-lymphocyte number; increased natural T cell number; increased NK T lymphocyte number
Parent terms: is a increased T cell number; is a abnormal NK T cell number
Child terms with annotated genes: increased CD4-negative NK T cell number (13); increased CD4-positive NK T cell number (9); increased Ly6C-positive NK T cell number (5)
